Organism: Homo sapiens
Source: Human Phenotype Ontology gene annotations
Further genes annotated only to more specific terms: 1398

Genes with this phenotype in their diseases (106):
- ABCC8 (ATP binding cassette subfamily C member 8): MODY (ORPHA:552, very rare); Transient neonatal diabetes mellitus (ORPHA:99886, occasional)
- ADAMTSL1 (ADAMTS like 1): Microcephaly-facial dysmorphism-ocular anomalies-multiple congenital anomalies syndrome (ORPHA:521445, frequent)
- ALG1 (ALG1 chitobiosyldiphosphodolichol beta-mannosyltransferase): ALG1-CDG (ORPHA:79327, occasional)
- APC (APC regulator of Wnt signaling pathway): 5q22 microdeletion syndrome (ORPHA:261584, very rare)
- APC2 (APC regulator of Wnt signaling pathway 2): Sotos syndrome (ORPHA:821, occasional)
- APPL1 (adaptor protein, phosphotyrosine interacting with PH domain and leucine zipper 1): MODY (ORPHA:552, very rare)
- ARL6 (ARF like GTPase 6): Bardet-Biedl syndrome 1 (OMIM:209900)
- ATRX (ATRX chromatin remodeler): X-linked alpha-thalassemia-intellectual disability syndrome (ORPHA:847, occasional)
- BBS1 (Bardet-Biedl syndrome 1): Bardet-Biedl syndrome 1 (OMIM:209900)
- BBS4 (Bardet-Biedl syndrome 4): Bardet-Biedl syndrome 4 (OMIM:615982)
- BLK (BLK proto-oncogene, Src family tyrosine kinase): MODY (ORPHA:552, very rare)
- CASZ1 (castor zinc finger 1): 1p36 deletion syndrome (ORPHA:1606, occasional)
- CCDC28B (coiled-coil domain containing 28B): Bardet-Biedl syndrome 1 (OMIM:209900)
- CEL (carboxyl ester lipase): MODY (ORPHA:552, very rare)
- COG7 (component of oligomeric golgi complex 7): COG7-CDG (ORPHA:79333, frequent)
- CORIN (corin, serine peptidase): Preeclampsia (ORPHA:275555, occasional)
- CPLX1 (complexin 1): Wolf-Hirschhorn syndrome (ORPHA:280, frequent)
- CREBBP (CREB binding lysine acetyltransferase): Rubinstein-Taybi syndrome due to CREBBP mutations (ORPHA:353277, frequent)
- CTBP1 (C-terminal binding protein 1): Wolf-Hirschhorn syndrome (ORPHA:280, frequent)
- DHODH (dihydroorotate dehydrogenase (quinone)): postaxial acrofacial dysostosis (OMIM:263750)
- DPH1 (diphthamide biosynthesis 1): Craniofacial dysplasia-short stature-ectodermal anomalies-intellectual disability syndrome (ORPHA:459061, frequent)
- DPH2 (diphthamide biosynthesis 2): Craniofacial dysplasia-short stature-ectodermal anomalies-intellectual disability syndrome (ORPHA:459061, frequent)
- DYNC2LI1 (dynein cytoplasmic 2 light intermediate chain 1): Ellis-Van Creveld syndrome (ORPHA:289, frequent)
- EDNRB (endothelin receptor type B): Waardenburg syndrome type 2 (ORPHA:895, occasional)
- EHMT1 (euchromatic histone lysine methyltransferase 1): Kleefstra syndrome due to a point mutation (ORPHA:261652, occasional)
- ELP1 (elongator acetyltransferase complex subunit 1): Familial dysautonomia (ORPHA:1764, occasional)
- EP300 (EP300 lysine acetyltransferase): Rubinstein-Taybi syndrome due to EP300 haploinsufficiency (ORPHA:353284, frequent)
- EVC (EvC ciliary complex subunit 1): Ellis-Van Creveld syndrome (ORPHA:289, frequent)
- EVC2 (EvC ciliary complex subunit 2): Ellis-Van Creveld syndrome (ORPHA:289, frequent)
- EXT2 (exostosin glycosyltransferase 2): Seizures-scoliosis-macrocephaly syndrome (ORPHA:466926, frequent)
- FGFR3 (fibroblast growth factor receptor 3): Thanatophoric dysplasia type 2 (ORPHA:93274, occasional); Thanatophoric dysplasia type 1 (ORPHA:1860, occasional)
- FLT1 (fms related receptor tyrosine kinase 1): Preeclampsia (ORPHA:275555, occasional)
- FOXP1 (forkhead box P1): FOXP1 Syndrome (ORPHA:391372, occasional)
- GABRD (gamma-aminobutyric acid type A receptor subunit delta): 1p36 deletion syndrome (ORPHA:1606, occasional)
- GCK (glucokinase): MODY (ORPHA:552, very rare)
- GDF6 (growth differentiation factor 6): Klippel-Feil syndrome 1, autosomal dominant (OMIM:118100, 16/45)
- GLI1 (GLI family zinc finger 1): Ellis-Van Creveld syndrome (ORPHA:289, frequent)
- HNF1A (HNF1 homeobox A): MODY (ORPHA:552, very rare)
- HNF1B (HNF1 homeobox B): renal cysts and diabetes syndrome (OMIM:137920, 78/88)
- HNF4A (hepatocyte nuclear factor 4 alpha): MODY (ORPHA:552, very rare)
- HSPG2 (heparan sulfate proteoglycan 2): 1p36 deletion syndrome (ORPHA:1606, occasional)
- HYMAI (hydatidiform mole associated and imprinted): Transient neonatal diabetes mellitus (ORPHA:99886, occasional)
- IFNG (interferon gamma): Tuberous sclerosis complex (ORPHA:805, very frequent)
- INPP5E (inositol polyphosphate-5-phosphatase E): MORM syndrome (ORPHA:75858, occasional)
- INS (insulin): MODY (ORPHA:552, very rare)
- KCNAB2 (potassium voltage-gated channel subfamily A regulatory beta subunit 2): 1p36 deletion syndrome (ORPHA:1606, occasional)
- KCNJ11 (potassium inwardly rectifying channel subfamily J member 11): MODY (ORPHA:552, very rare); Transient neonatal diabetes mellitus (ORPHA:99886, occasional)
- KCTD1 (potassium channel tetramerization domain containing 1): Scalp-ear-nipple syndrome (ORPHA:2036, occasional)
- KITLG (KIT ligand): Waardenburg syndrome type 2 (ORPHA:895, occasional)
- KLF11 (KLF transcription factor 11): MODY (ORPHA:552, very rare)
- KMT2C (lysine methyltransferase 2C): Kleefstra syndrome due to a point mutation (ORPHA:261652, occasional)
- LEMD3 (LEM domain containing 3): Isolated osteopoikilosis (ORPHA:166119, very rare)
- LETM1 (leucine zipper and EF-hand containing transmembrane protein 1): Wolf-Hirschhorn syndrome (ORPHA:280, frequent)
- LMX1B (LIM homeobox transcription factor 1 beta): Nail-patella syndrome (ORPHA:2614, frequent); 9q33.3q34.11 microdeletion syndrome (ORPHA:495818, occasional)
- LUZP1 (leucine zipper protein 1): 1p36 deletion syndrome (ORPHA:1606, occasional)
- MBTPS2 (membrane bound transcription factor peptidase, site 2): Ichthyosis follicularis-alopecia-photophobia syndrome (ORPHA:2273, occasional)
- MITF (melanocyte inducing transcription factor): Waardenburg syndrome type 2 (ORPHA:895, occasional)
- MMP23B (matrix metallopeptidase 23B): 1p36 deletion syndrome (ORPHA:1606, occasional)
- MYCN (MYCN proto-oncogene, bHLH transcription factor): Feingold syndrome type 1 (ORPHA:391641, occasional)
- NELFA (negative elongation factor complex member A): Wolf-Hirschhorn syndrome (ORPHA:280, frequent)
- NEU1 (neuraminidase 1): Juvenile sialidosis type 2 (ORPHA:93399, occasional); Congenital sialidosis type 2 (ORPHA:93400, occasional)
- NEUROD1 (neuronal differentiation 1): MODY (ORPHA:552, very rare)
- NOTCH3 (notch receptor 3): Infantile myofibromatosis (ORPHA:2591, occasional)
- NSD1 (nuclear receptor binding SET domain protein 1): Sotos syndrome (ORPHA:821, occasional)
- NSD2 (nuclear receptor binding SET domain protein 2): Wolf-Hirschhorn syndrome (ORPHA:280, frequent)
- PAX4 (paired box 4): MODY (ORPHA:552, very rare)
- PDGFRB (platelet derived growth factor receptor beta): Infantile myofibromatosis (ORPHA:2591, occasional)
- PDPN (podoplanin): 1p36 deletion syndrome (ORPHA:1606, occasional)
- PDX1 (pancreatic and duodenal homeobox 1): MODY (ORPHA:552, very rare)
- PIEZO2 (piezo type mechanosensitive ion channel component 2): Marden-Walker syndrome (ORPHA:2461, occasional)
- PIGG (phosphatidylinositol glycan anchor biosynthesis class G (EMM blood group)): Wolf-Hirschhorn syndrome (ORPHA:280, frequent)
- PIGL (phosphatidylinositol glycan anchor biosynthesis class L): CHIME syndrome (ORPHA:3474, occasional)
- PLAGL1 (PLAG1 like zinc finger 1): Transient neonatal diabetes mellitus (ORPHA:99886, occasional)
- PRDM16 (PR/SET domain 16): 1p36 deletion syndrome (ORPHA:1606, occasional)
- PRKACA (protein kinase cAMP-activated catalytic subunit alpha): Ellis-Van Creveld syndrome (ORPHA:289, frequent)
- PRKACB (protein kinase cAMP-activated catalytic subunit beta): Ellis-Van Creveld syndrome (ORPHA:289, frequent)
- PRKCZ (protein kinase C zeta): 1p36 deletion syndrome (ORPHA:1606, occasional)
- PTEN (phosphatase and tensin homolog): Cowden syndrome (ORPHA:201, occasional)
- PUF60 (poly(U) binding splicing factor 60): 8q24.3 microdeletion syndrome (ORPHA:508488, occasional)
- PYGL (glycogen phosphorylase L): Glycogen storage disease due to liver glycogen phosphorylase deficiency (ORPHA:369, very rare)
- RBM8A (RNA binding motif protein 8A): Thrombocytopenia-absent radius syndrome (ORPHA:3320, occasional)
- RECQL4 (RecQ like helicase 4): Baller-Gerold syndrome (OMIM:218600)
- RERE (arginine-glutamic acid dipeptide repeats): 1p36 deletion syndrome (ORPHA:1606, occasional)
- RNU4ATAC (RNA, U4atac small nuclear): Microcephalic osteodysplastic primordial dwarfism types I and III (ORPHA:2636, very frequent)
- SH2B1 (SH2B adaptor protein 1): Distal 16p11.2 microdeletion syndrome (ORPHA:261222, frequent)
- SHANK3 (SH3 and multiple ankyrin repeat domains 3): Phelan-McDermid syndrome (OMIM:606232, 12/32)
- SIX2 (SIX homeobox 2): SIX2-related frontonasal dysplasia (ORPHA:488437)
- SKI (SKI proto-oncogene): 1p36 deletion syndrome (ORPHA:1606, occasional)
- SLC29A3 (solute carrier family 29 member 3): H syndrome (ORPHA:168569, occasional)
- SNAI2 (snail family transcriptional repressor 2): Waardenburg syndrome type 2 (ORPHA:895, occasional)
- SNRPN (small nuclear ribonucleoprotein polypeptide N): Prader-Willi syndrome due to translocation (ORPHA:177907, occasional)
- SOX10 (SRY-box transcription factor 10): Waardenburg syndrome type 2 (ORPHA:895, occasional)
- SPEN (spen family transcriptional repressor): 1p36 deletion syndrome (ORPHA:1606, occasional)
- SRY (sex determining region Y): 45,X/46,XY mixed gonadal dysgenesis (ORPHA:1772, occasional)
- STOX1 (storkhead box 1): Preeclampsia (ORPHA:275555, occasional)
- STXBP1 (syntaxin binding protein 1): 9q33.3q34.11 microdeletion syndrome (ORPHA:495818, occasional)
- TALDO1 (transaldolase 1): Transaldolase deficiency (ORPHA:101028, frequent)
- THOC6 (THO complex subunit 6): THOC6-related developmental delay-microcephaly-facial dysmorphism syndrome (ORPHA:363444, occasional)
- TMEM70 (transmembrane protein 70): TMEM70-related mitochondrial encephalo-cardio-myopathy (ORPHA:1194, occasional)
- TRIM32 (tripartite motif containing 32): Bardet-Biedl syndrome 11 (OMIM:615988)
- TSC1 (TSC complex subunit 1): Tuberous sclerosis complex (ORPHA:805, very frequent)
- TSC2 (TSC complex subunit 2): Tuberous sclerosis complex (ORPHA:805, very frequent)
- TYR (tyrosinase): Waardenburg syndrome type 2 (ORPHA:895, occasional)
- UBE4B (ubiquitination factor E4B): 1p36 deletion syndrome (ORPHA:1606, occasional)
- ZEB2 (zinc finger E-box binding homeobox 2): Mowat-Wilson syndrome (OMIM:235730, 59/233)
- ZFP57 (ZFP57 zinc finger protein): Transient neonatal diabetes mellitus (ORPHA:99886, occasional)

Genes in whose patients this phenotype was looked for and not seen (3):
- SLC6A17 : intellectual developmental disorder, autosomal recessive 48 (OMIM:616269, 0/1)
- MYH9 : macrothrombocytopenia and granulocyte inclusions with or without nephritis or sensorineural hearing loss (OMIM:155100, 0/10)
- TTC8 : retinitis pigmentosa 51 (OMIM:613464, 0/4)

Phenotype: Abnormality of the kidney
An abnormality of the kidney.
Identifier: HP:0000077
Synonyms: Abnormal kidney; Renal anomalies; Renal anomaly
Parent terms: is a Abnormality of the upper urinary tract
Child terms with annotated genes: Renal neoplasm (140); Abnormal renal morphology (1197); Abnormal renal physiology (754)
